Organism: Homo sapiens
Source: Enrichr library Virus-Host PPI P-HIPSTer 2020
Set type: human proteins that interact, or are predicted to interact, with a virus or viral protein
Resource: http://phipster.org/

Genes (75):
AHCY ANXA11 APP ARHGEF4 ATM B2M BAG3 BRCA1 CD244 CD7 CD8A CDK2 CHRNA10 CSNK2A1 CTLA4 CTNNB1 CUL1 DDX3X DHX9 DIAPH1 DTX3 EGFR ELAVL1 EP300 ESR1
EZR FASLG FN1 GRB2 GSK3B H2BC21 H4C1 HSP90AA1 HSP90AB1 HSPA4 IGSF9 ITGA4 KIR3DS1 LILRB1 MDM2 MSN NPM1 PAICS PFAS PHKG2 PSMD1 PXN RAD23B RB1 RBL1
RBL2 SFN SMAD3 SPTBN1 SRC SRPK2 STAT1 STAT3 SUMO2 TARS1 TERF1 TERF2 TP53 TRGV3 UBC UBD VARS1 VCAM1 VCP YWHAB YWHAE YWHAG YWHAH YWHAQ YWHAZ

Gene set: Hepatitis C virus subtype 4n full_polyprotein 1..3007
